# phosphatase inhibitor activity

Organism: Danio rerio
Source: Gene Ontology annotations
Aspect: molecular function
Evidence codes: IBA biological aspect of ancestor; IEA electronic annotation; ISS sequence or structural similarity

Binds to and stops, prevents or reduces the activity of a phosphatase.

Genes annotated directly (4):
- anp32e (acidic nuclear phosphoprotein 32 family member E): enables, IBA
- ensaa (endosulfine alpha a): enables, ISS
- ppp1r14ba (protein phosphatase 1, regulatory (inhibitor) subunit 14Ba): enables, IEA
- ppp1r14bb (protein phosphatase 1, regulatory (inhibitor) subunit 14Bb): enables, IEA

Further genes annotated to more specific terms (11):
phactr1 ensab phactr2 ppp1r1b pabir2 ppp1r26 ppp1r17 ppp1r1c ppp1r11 phactr3b ppp1r8a

Identifier: GO:0019212
Parent terms: is a enzyme inhibitor activity; is a phosphatase regulator activity
Child terms with annotated genes: protein phosphatase inhibitor activity (12)
